Cell type: lympho-myeloid progenitor cell (LMPP), bonemarrow pelvis
Species: Homo sapiens
Database: Human Reference Atlas ASCT+B tables
Located in: Bone marrow
Organ: bonemarrow pelvis
References: DOI: 10.1038/ni.1889

Gene markers (6):
BCL11A, CD34, IL2RG, JCHAIN, SOX4, SYK

Protein markers (10):
- CD14-
- CD16-
- CD19-
- CD2-
- CD3-
- CD34+
- CD38-
- CD45RA+
- CD56-
- GYPA (glycophorin A (MNS blood group))
